Phenotype: Episodic upper airway obstruction
Species: Homo sapiens
Database: Human Phenotype Ontology gene annotations
Description: Intermittent episodes of increased resistance to the passage of air in the upper airway.
Identifier: HP:0012271
Parent terms: is a Upper airway obstruction

Genes with this phenotype in their diseases (1):
- F12 (coagulation factor XII): hereditary angioedema type 3 (OMIM:610618)
